GO term: type I oncostatin-M receptor complex
Species: Gallus gallus
Database: Gene Ontology annotations
Description: A heterodimeric receptor for the cytokine oncostatin-M (OSM). In humans the receptor complex is made up of the gene products gp130 and OSMR-beta.
Identifier: GO:0005900
Parent terms: is a plasma membrane signaling receptor complex
Aspect: cellular component
Evidence codes: IEA electronic annotation

Genes annotated directly (2):
- OSMR (oncostatin M receptor): part of, IEA
- IL6ST (interleukin 6 signal transducer): part of, IEA
